Organism: Drosophila melanogaster
Source: FlyEnrichr library GO Biological Process 2018
Set type: genes annotated to a Gene Ontology biological process

Genes (10):
GalT1, CG10000, CG8668, CG7304, CG30037, CG8673, CG30036, Pgant35A, CG7579, CG31776

Set: carbohydrate biosynthetic process (GO:0016051)
